# tRNA wobble base cytosine methylation

Organism: Bos taurus
Source: Gene Ontology annotations
Aspect: biological process
Evidence codes: IBA biological aspect of ancestor; IEA electronic annotation; ISS sequence or structural similarity

The process in which the base of cytosine at position 34 in the anticodon of a tRNA is post-transcriptionally methylated at the C5 position.

Genes annotated directly (1):
- NSUN3 (NOP2/Sun RNA methyltransferase 3): involved in, ISS; IBA; IEA

Identifier: GO:0002127
Synonyms: wobble position m5C biosynthesis
Parent terms: is a tRNA wobble cytosine modification; is a tRNA C5-cytosine methylation
